decreased midbrain size
Mus musculus (genes given as human orthologs), Harmonizome dataset MPO Gene-Phenotype Associations

size reduction or truncation of the brain region derived from the middle of the three cerebral vesicles of the embryo; this region controls sensory and motor functions in the adult, including eye movement and coordination of auditory and visual reflexes (Mammalian Phenotype Ontology, MP_0012089)

Link: http://www.informatics.jax.org/searches/Phat.cgi?id=MP:0012089
Set type: phenotype
Association: gene-phenotype associations from phenotyping studies of knockout mice
Measurement: association by various assays depending on phenotype

Genes (17):
- CCNF (cyclin F)
- CIT (citron rho-interacting serine/threonine kinase)
- CRIPTO (cripto, EGF-CFC family member)
- CSNK2A1 (casein kinase 2 alpha 1)
- DKK1 (dickkopf Wnt signaling pathway inhibitor 1)
- DYRK1A (dual specificity tyrosine phosphorylation regulated kinase 1A)
- EN1 (engrailed homeobox 1)
- ERF (ETS2 repressor factor)
- HSD17B7 (hydroxysteroid 17-beta dehydrogenase 7)
- LMNB1 (lamin B1)
- OTX1 (orthodenticle homeobox 1)
- OTX2 (orthodenticle homeobox 2)
- RAX (retina and anterior neural fold homeobox)
- SHH (sonic hedgehog signaling molecule)
- SSBP3 (single stranded DNA binding protein 3)
- TUBB2B (tubulin beta 2B class IIb)
- USP14 (ubiquitin specific peptidase 14)
